GO term: CD8-positive, alpha-beta T cell differentiation
Species: Sus scrofa
Database: Gene Ontology annotations
Description: The process in which a relatively unspecialized T cell acquires specialized features of a mature CD8-positive, alpha-beta T cell.
Identifier: GO:0043374
Synonyms: CD8-positive, alpha-beta T lymphocyte differentiation; CD8-positive, alpha-beta T-cell differentiation; CD8-positive, alpha-beta T-lymphocyte differentiation
Parent terms: is a CD8-positive, alpha-beta T cell activation; is a alpha-beta T cell differentiation
Child terms with annotated genes: CD8-positive, alpha-beta T cell differentiation involved in immune response (1); CD8-positive, alpha-beta T cell lineage commitment (1)
Aspect: biological process
Evidence codes: IBA biological aspect of ancestor

Genes annotated directly (1):
- TNFSF8 (TNF superfamily member 8): involved in, IBA

Further genes annotated to more specific terms (2):
EOMES, TOX
